Organism: Saccharomyces cerevisiae S288C
Source: Gene Ontology annotations
Aspect: molecular function
Evidence codes: IBA biological aspect of ancestor; IEA electronic annotation; ISS sequence or structural similarity

Genes annotated directly (1):
- TUM1: enables, IEA; ISS; IBA

GO term: 3-mercaptopyruvate sulfurtransferase activity
Catalysis of the reaction: 2-oxo-3-sulfanylpropanoate + [thioredoxin]-dithiol = [thioredoxin]-disulfide + hydrogen sulfide + pyruvate + H+. Note that 2-oxo-3-sulfanylpropanoate is also known as 3-mercaptopyruvate.
Identifier: GO:0016784
Synonyms: 3-mercaptopyruvate sulphurtransferase activity; mercaptopyruvate sulfurtransferase activity
Parent terms: is a sulfurtransferase activity
